Organism: Homo sapiens
Source: miEAA, miRPathDB GO Molecular function mature

microRNAs (17):
hsa-miR-101-3p, hsa-miR-1277-5p, hsa-miR-206, hsa-miR-29c-5p, hsa-miR-3138, hsa-miR-3201, hsa-miR-34b-3p, hsa-miR-371b-3p, hsa-miR-4791, hsa-miR-491-5p, hsa-miR-5011-5p, hsa-miR-510-5p, hsa-miR-5191, hsa-miR-598-3p, hsa-miR-6165, hsa-miR-6505-5p, hsa-miR-6742-5p

microRNA set: phosphatase regulator activity
